suburothelial lamina propria of bladder
Mus musculus, Alliance of Genome Resources curated wild-type expression

The suburothelial lamina propria of bladder (sulpbl) (syn: suburothelial stroma of bladder, suburothelial mesenchyme of bladder, inner lamina propria of bladder) (TS:22-TS:28) is a thin layer of mesenchymal (or stromal) cells located immediately adjacent to the urothelium. Numerous blood vessels and an absence of smooth muscle cells are characteristic of this layer and therefore it does not express markers of smooth muscle (such as smooth muscle actins (alpha-actin and gamma-actin) or smooth muscle myosins (myosin heavy chain) or Tgfb1). At E14-E16, the suburothelial lamina propria expresses higher levels of Ptch1, Gli1 and is marked by Snai1 at E17. Contains nerve of suburothelial lamina propria of bladder (TS:22-TS:28).

Identifier: EMAPA:36075
Parent terms: part of lamina propria of bladder
Aspect: anatomical structure

Genes expressed here (11):
- Mir202 (microRNA 202): (TS23, RT-PCR) PMID:19470377
- Mir503 (microRNA 503): (TS23, RT-PCR) PMID:19470377
- Mir674 (microRNA 674): (TS23, RT-PCR) PMID:19470377
- Tgfb1 (transforming growth factor, beta 1): (TS24, RT-PCR) PMID:20013655; (TS23, RT-PCR) PMID:20013655
- Ptch1 (patched 1): (TS24, RT-PCR) PMID:20013655; (TS23, RT-PCR) PMID:20013655
- Mir709 (microRNA 709): (TS23, RT-PCR) PMID:19470377
- Gli1 (GLI-Kruppel family member GLI1): (TS23, RT-PCR) PMID:20013655; (TS22, knock-in reporter) PMID:25968320; 2 more
- Srf (serum response factor): (TS23, RT-PCR) PMID:20013655; (TS24, RT-PCR) PMID:20013655
- Robo2 (roundabout guidance receptor 2): (TS22, immunohistochemistry) PMID:32562756
- Bmp4 (bone morphogenetic protein 4): (TS24, RT-PCR) PMID:20013655; (TS23, RT-PCR) PMID:20013655
- Mir137 (microRNA 137): (TS23, RT-PCR) PMID:19470377
